negative regulation of DNA methylation-dependent heterochromatin formation (GO:0090310)
Homo sapiens, miEAA, GO Annotations indirect mature

microRNAs (70):
hsa-miR-550a-5p hsa-miR-5692a hsa-miR-26b-5p hsa-miR-7110-3p hsa-miR-6873-3p hsa-miR-6833-3p hsa-miR-192-5p hsa-miR-335-3p hsa-miR-1246 hsa-miR-4778-5p hsa-miR-30a-5p hsa-miR-215-5p hsa-miR-99b-5p hsa-miR-335-5p hsa-miR-205-3p hsa-miR-1271-3p hsa-miR-620 hsa-miR-141-3p hsa-miR-6844 hsa-miR-2682-3p hsa-miR-4683 hsa-miR-298 hsa-miR-3152-5p hsa-miR-143-5p hsa-miR-4768-5p
hsa-miR-4263 hsa-miR-1305 hsa-miR-3686 hsa-miR-21-5p hsa-miR-324-5p hsa-miR-877-5p hsa-miR-6836-3p hsa-miR-4690-3p hsa-miR-3944-5p hsa-miR-30e-3p hsa-miR-224-3p hsa-miR-6809-3p hsa-miR-30d-3p hsa-miR-6880-5p hsa-miR-522-3p hsa-miR-2113 hsa-miR-6781-3p hsa-miR-7151-5p hsa-miR-3065-5p hsa-miR-148a-3p hsa-miR-8071 hsa-miR-30a-3p hsa-miR-6817-3p hsa-miR-455-5p hsa-miR-26a-5p
hsa-miR-550b-2-5p hsa-miR-3157-5p hsa-miR-5571-5p hsa-miR-5685 hsa-miR-505-3p hsa-miR-3135a hsa-miR-7159-5p hsa-miR-454-3p hsa-miR-3165 hsa-miR-4753-3p hsa-miR-29a-3p hsa-miR-550a-3-5p hsa-miR-92a-3p hsa-miR-421 hsa-miR-4716-5p hsa-miR-1270 hsa-miR-5680 hsa-miR-576-5p hsa-miR-29b-3p hsa-miR-4735-5p
